Organism: Homo sapiens
Source: Harmonizome dataset NURSA Protein Complexes
Set type: protein complex
Association: protein-protein complex associations by identification of protein in complex recovered using IP-MS
Measurement: protein complex by immuno-precipitation followed by mass spectrometry

Genes (272):
ABCF2, ABCF3, ACTG1, ACTG2, ACTN4, ADNP, AKAP13, ALDOA, ALYREF, ANKS1A, ANLN, ANXA2, AP3B1, ARCN1, ASB2, ATP6V1A, BAG3, BIRC2, C4B, CAD, CAND1, CAPG, CBL, CCAR2, CCDC25,
CCDC6, CCT2, CCT3, CCT6A, CCT7, CCT8, CDC5L, CDR2L, CEP170, CEP72, CKAP5, CLASP1, CLASP2, CLINT1, CNOT1, CNOT12, CNOT2, CNOT9, COPG1, CPSF7, CSE1L, CTNNA1, CTNND1, CUL2, DCD,
DCP1A, DDIT4, DDX39A, DDX3Y, DDX46, DDX5, DIAPH1, DIAPH3, DNM1L, DNM2, DSP, DYNC1H1, DYNC1LI1, EDC3, EDC4, EEF1A1, EEF1A2, EEF2, EFTUD2, EIF4A1, EIF4A2, EIF4A3, EIF4ENIF1, EIF4G1, EIF4G2,
ENAH, EPRS1, FASN, FHL3, FKBP15, FLNA, FLNB, FOXK1, FTHL17, GANAB, GAPDH, GATAD2B, GCN1, GMPS, GRIN3B, GTF2I, GXYLT1, H1-6, H2BC8, HAUS6, HCFC1, HDAC5, HDLBP, HLTF, HNRNPK,
HNRNPM, HNRNPU, HRNR, HSP90AA1, HSP90AB1, HSP90B1, HSPA1A, HSPA1B, HSPA2, HSPA5, HSPA6, HSPA8, HSPB1, HSPD1, HUWE1, IARS1, IGF2BP3, INF2, IPO5, IQGAP1, IQGAP2, KIF20B, KIF21A, KIF23, KIF4A,
KIF4B, KIF5B, KIFC1, KPNA1, KPNA5, KPNB1, LDHA, LIMCH1, LMNA, LOC728317, MAD1L1, MAGED2, MAP2K1, MAP2K2, MAP4K4, MAP7, MATR3, MED13, MED24, MED30, MED4, MRE11, MSH2, MSH6, MTREX,
MYH9, NCOR1, NDRG1, NELFB, NIBAN2, NUCLEOLIN, NUDC, NUP153, NUP93, OGT, ORC3, OXSR1, P4HB, PABPC1, PARP1, PATL1, PCBP1, PCBP2, PCBP3, PDCD6IP, PDLIM7, PDXDC1, PFKL, PFKM, PFKP,
PLOD1, PLOD3, POLA1, POLDIP3, PPP4R1, PRDX1, PRDX6, PRPF19, PRPF6, PSMD2, PTBP1, PTPN12, QARS, RACGAP1, RAD50, RARS1, RBM27, RFC2, RFC4, RFX3, RIF1, RIN1, RPA1, RPA2, RPL10A,
RPL11, RPLP0, RPS3, RUFY1, RUVBL2, SAR1A, SBNO1, SCYL2, SEC16A, SEPTIN2, SEPTIN9, SETMAR, SF3B3, SLC38A12, SMARCA4, SMARCAD1, SMC1A, SMC2, SMC3, SMC4, SNRNP200, SPAG5, SPATS2, SQSTM1, SRP68,
SRSF7, STAT5B, SYDE1, SYNCRIP, TBC1D22B, TBC1D5, TBL1XR1, TCEAL1, TCP1, TLE3, TLN1, TOP2A, TPR, TRAF2, TRAFD1, TRIM28, TRIP13, TTK, TUBA1B, TUBA1C, TUBA3E, TUBB, TUBB2A, TUBB4B, TUBB6,
TUBGCP2, TUBGCP3, U2AF1, UBAP2L, UBB, UBE2K, UBQLN2, UGT1A3, VASP, VCAN, VIM, WDR17, WNK1, WRNIP1, XPO1, YWHAB, YWHAE, YWHAG, YWHAZ, ZC3HAV1, ZFC3H1, ZFYVE27

Set: BL7836 (PDLIM7)
